fenofibrate
Homo sapiens, DrugCentral

Targets (10):
- SLC6A2 (solute carrier family 6 member 2): pKi 4.673; transporter
- SLC6A3 (solute carrier family 6 member 3): pKi 5.164; transporter
- ACHE (acetylcholinesterase (Yt blood group)): pIC50 4.808; enzyme
- ADRB3 (adrenoceptor beta 3): pKi 4.032; gpcr
- HTR2A (5-hydroxytryptamine receptor 2A): pKi 6.218; gpcr
- ADORA3 (adenosine A3 receptor): pKi 5.492; gpcr
- HTR2C (5-hydroxytryptamine receptor 2C): pKi 5.906; gpcr
- PPARA (peroxisome proliferator activated receptor alpha): agonist; mechanism of action; pIC50 6; nuclear hormone receptor
- PPARG (peroxisome proliferator activated receptor gamma): pEC50 6.24; nuclear hormone receptor
- DRD3 (dopamine receptor D3): pKi 4.331; gpcr
